GO term: hexose transmembrane transporter activity
Species: Xenopus tropicalis
Database: Gene Ontology annotations
Description: Enables the transfer of a hexose sugar, a monosaccharide with 6 carbon atoms, from one side of a membrane to the other.
Identifier: GO:0015149
Parent terms: is a monosaccharide transmembrane transporter activity
Child terms with annotated genes: fructose transmembrane transporter activity (6); hexose:proton symporter activity (1); mannose transmembrane transporter activity (1); D-glucose transmembrane transporter activity (17)
Aspect: molecular function
Evidence codes: IEA electronic annotation

Genes annotated directly (2):
- slc5a10 (solute carrier family 5 (sodium/sugar cotransporter), member 10): enables, IEA
- slc5a9 (solute carrier family 5 member 9): enables, IEA

Further genes annotated to more specific terms (18):
- slc2a9l (solute carrier family 2, facilitated glucose transporter member 9 like)
- slc2a1 (solute carrier family 2 (facilitated glucose transporter), member 1)
- slc45a1 (solute carrier family 45 member 1)
- slc2a12 (solute carrier family 2 (facilitated glucose transporter), member 12)
- slc2a2 (solute carrier family 2 member 2)
- slc2a5 (solute carrier family 2 member 5)
- slc2a11.2 (solute carrier family 2 member 11 gene 2)
- slc2a11.3 (solute carrier family 2, facilitated glucose transporter member 11 gene 3)
- slc2a3 (solute carrier family 2 member 3)
- fdft1 (farnesyl-diphosphate farnesyltransferase 1)
- slc2a11 (solute carrier family 2 member 11)
- slc2a11l2 (solute carrier family 2, facilitated glucose transporter member 11-like 2)
- slc2a10 (solute carrier family 2 (facilitated glucose transporter), member 10)
- slc2a4 (solute carrier family 2 (facilitated glucose transporter), member 4)
- slc5a2 (solute carrier family 5 (sodium/glucose cotransporter), member 2)
- slc2a7 (solute carrier family 2 member 7)
- slc2a9 (solute carrier family 2 member 9)
- slc2a8 (solute carrier family 2 member 8)
